Organism: Homo sapiens
Source: Harmonizome dataset GO Cellular Component Annotations 2015
Set type: cellular component

Genes (230):
BSN, FRRS1L, ATP1A2, DNAJC6, UBE2I, ERC1, ITGB1, RPH3A, MYRIP, SHISA9, SEPTIN3, SYP, SHANK1, PRRT1, PICK1, CADPS, PLAT, IQSEC3, TULP1, MYH9, CBLN3, SNAP23, P2RX7, MAPK8IP1, LGI1,
WASF1, NPHP4, SLC32A1, CYFIP2, CPLX1, ELFN1, IGSF9B, PRIMA1, CDK5, CALB1, CHRM2, RAPSN, MME, GABRG2, USP14, LRRTM2, EGFLAM, SDC2, MAGI2, NLGN4Y, CPLX4, NEFM, CTBP2, CHRM5, DTNB,
AGRN, GPHN, ITGA3, CPLX3, KCNA1, KCNC3, SYT1, HOMER1, PSEN2, EFNA2, PRRT2, SEPTIN7, NMNAT2, NRCAM, RAPGEF2, SARM1, LRP6, SNAPIN, VWC2, PPP1R9A, SLC9A6, VAMP7, OLFM1, MYH10, SPOCK1,
DACT1, SUMO1, UNC13A, SEPTIN2, STX4, CIB2, VWC2L, APBB2, EMB, ITGA7, CDH2, PSEN1, SNTB1, ATCAY, PCDH15, CPT1C, F2R, NLGN1, SRCIN1, MYO7A, TLN2, LIN7C, ITSN1, DNAJA3, SNAP29,
NLGN3, COLQ, DLGAP4, ADGRL1, UNC13B, PRKAR1A, HTR2B, SYNGR4, ACHE, SRPX2, ADRA2A, DLG4, ARPC2, SYNGR2, MUSK, PRKACA, APBB1, LRP4, CNTN2, ASIC2, SYNDIG1, SYNGR1, CHRM3, MACO1, SAMD4A,
NSMF, NRN1, NLGN2, PDZRN3, MPST, UTRN, MAP1S, SV2A, ARFGAP1, ARR3, LRRC4, CDK5R1, USH1C, EFNB1, LIN7A, ATP2B2, SNTB2, SLC17A7, PPFIA4, PHACTR1, SEPTIN11, NOS1, DNMBP, FMR1, LIN7B,
HDAC4, DOK7, PCLO, SNTA1, KCNAB2, CHRNA1, FARP1, IGSF9, KCNC4, GSG1L, GLRA1, DVL1, GRIN1, CHRNB1, GRIN3A, PACSIN1, DMD, CBLN4, NRG1, DLG1, ARHGAP44, PPP1R9B, CHRM4, SERPINE2, PIAS3,
CDH15, CHRM1, RPS6KB1, CPLX2, OLFM3, CTNND1, LAMB2, SYN2, ITGA5, GRID2, PFN1, APP, CCL2, ADORA1, SYNGR3, CABP4, VAMP2, CADM2, GRM7, RIMBP2, COL4A5, TBC1D24, CYFIP1, IGSF8, ATP1A3,
MAF1, OLFM2, NTRK2, CTNNB1, ARFGEF2, FGFR2, EPHA7, SPART, ANK3, RASGRP2, DGKI, DES, CPEB3, CAV3, ZMYND19, ENAH, ACTR3, SYNC, MDM2, KCNC2, SH3KBP1, NETO1, DTNA, LRRTM1, TRAPPC4,
EPHA4, NLGN4X, MGLL, TNFRSF1A, PDZD11

Gene list: synapse
The junction between a nerve fiber of one neuron and another neuron or muscle fiber or glial cell; the site of interneuronal communication. As the nerve fiber approaches the synapse it enlarges into a specialized structure, the presynaptic nerve ending, which contains mitochondria and synaptic vesicles. At the tip of the nerve ending is the presynaptic membrane; facing it, and separated from it by a minute cleft (the synaptic cleft) is a specialized area of membrane on the receiving cell, known as the postsynaptic membrane. In response to the arrival of nerve impulses, the presynaptic nerve ending secretes molecules of neurotransmitters into the synaptic cleft. These diffuse across the cleft and transmit the signal to the postsynaptic membrane. (Gene Ontology, GO_0045202)
Link: http://amigo.geneontology.org/amigo/term/GO:0045202
